Set: hemometra
Species: Homo sapiens
Database: Harmonizome dataset DISEASES Text-mining Gene-Disease Association Evidence Scores
Set type: disease
Association: gene-disease associations from automated text-mining of biomedical literature
Measurement: association by text-mining

Genes (7):
- CD3E (CD3 epsilon subunit of T-cell receptor complex)
- SETD1A (SET domain containing 1A, histone lysine methyltransferase)
- SLC25A16 (solute carrier family 25 member 16)
- NDUFS4 (NADH:ubiquinone oxidoreductase subunit S4)
- HSPG2 (heparan sulfate proteoglycan 2)
- PNP (purine nucleoside phosphorylase)
- F3 (coagulation factor III, tissue factor)
